Organism: Candidozyma auris
Source: Gene Ontology annotations
Aspect: molecular function
Evidence codes: IEA electronic annotation

Genes annotated directly (1):
- BLM3 (Blm3p): enables, IEA

GO term: histone reader activity
A chromatin adaptor activity that brings together a protein and a specific form of histone, either modified by a post-translational modification, or the unmodified form. Histone readers have roles in many processes, including in centromere function or in modulating the accessibility of cis-regulatory regions to the transcription machinery.
Identifier: GO:0140566
Synonyms: histone reader
Parent terms: is a chromatin-protein adaptor activity
